microRNA set: Pantothenate and CoA biosynthesis
Species: Homo sapiens
Database: miEAA, miRPathDB KEGG mature

microRNAs (4):
- hsa-miR-1185-1-3p
- hsa-let-7f-2-3p
- hsa-miR-1185-2-3p
- hsa-miR-2115-5p
